kinked vibrissae
Mus musculus, Mouse Genome Informatics, Mammalian Phenotype annotations of single-gene genotypes

sharp bends in the stiff hairs that project from the face around the nose of most mammals, and which act as touch receptors

Identifier: MP:0001278
Synonyms: kinked contour hair; kinked sinus hair; kinked touch hair; kinked whiskers
Parent terms: is a abnormal vibrissa morphology

Genes whose perturbation gives this phenotype (10):
- Atp7a (ATPase, copper transporting, alpha polypeptide): Atp7a<Mo-4R>/Atp7a<+>
- Cal5: Cal5/Cal5<+>
- Cal6: Cal6/Cal6<+>
- Cux1 (cut-like homeobox 1): Cux1<tm1Ejn>/Cux1<tm1Ejn> PMID:9698457
- gs (glabrous): gs/gs
- Noa (Naruto Otsuka atrichia): Noa/Noa<+>
- Prss8 (serine protease 8 (prostasin)): Prss8<tm1.1Bug>/Prss8<tm1.1Bug> PMID:24706745; Prss8<em1Bug>/Prss8<em1Bug> PMID:26719335
- Sgk3 (serum/glucocorticoid regulated kinase 3): Sgk3<tm1Okad>/Sgk3<tm1Okad> PMID:16103225
- Tgfa (transforming growth factor alpha): Tgfa<tm1Unc>/Tgfa<tm1Unc> PMID:8477445
- wam (whiskers amiss): wam/wam PMID:10754100
